Organism: Mus musculus
Source: miEAA, miRTarBase mature

microRNAs (12):
- mmu-miR-127-3p
- mmu-miR-129-1-3p
- mmu-miR-129-2-3p
- mmu-miR-1896
- mmu-miR-3071-5p
- mmu-miR-329-3p
- mmu-miR-3473c
- mmu-miR-362-3p
- mmu-miR-384-3p
- mmu-miR-5119
- mmu-miR-582-3p
- mmu-miR-717

microRNA set: Gpi1
